Relations of Homo sapiens KIF20B in curated interaction databases, through Pathway Commons

KIF20B interacts with ACSL3 (IntAct/BioGRID) [PMID 26496610]; ACTC1 (BioGRID) [PMID 30890647]; APBB1 (IntAct) [PMID 24284412]; APEX1 (BioGRID) [PMID 34079125]; ASF1A (BioGRID) [PMID 34079125]; ASTE1 (IntAct/BioGRID) [PMID 26496610]; BRCA1 (IntAct/BioGRID) [PMID 26831064, 29656893]; C1orf52 (IntAct/BioGRID) [PMID 26496610]; CBX6 (IntAct) [PMID 21282530]; CBX8 (IntAct/BioGRID) [PMID 21282530]; CCDC89 (IntAct/BioGRID) [PMID 28514442, 33961781]; CDC42BPA (IntAct/BioGRID) [PMID 26496610]; CDK1 (HPRD) [PMID 11470801]; CFAP141 (BioGRID) [PMID 33961781]; CMBL (IntAct/BioGRID) [PMID 26496610]; COP1 (BioGRID) [PMID 37689310]; CRY1 (IntAct/BioGRID) [PMID 26496610]; DCAF12 (BioGRID) [PMID 37689310]; DNAJC7 (IntAct/BioGRID) [PMID 28514442]; E2F1 (BIND) [PMID 12808131]; EEF1G (IntAct/BioGRID) [PMID 26496610]; ELAVL1 (BioGRID) [PMID 19322201]; EMB (BioGRID) [PMID 33961781]; ESR1 (IntAct/BioGRID) [PMID 31527615]; ESR2 (BioGRID) [PMID 29509190].
KIF20B interacts with FBXO38 (BioGRID) [PMID 30804394]; GATA4 (BioGRID) [PMID 35182466]; GNL2 (BioGRID) [PMID 33961781]; H1-2 (IntAct/BioGRID) [PMID 30021884]; H2AJ (BioGRID) [PMID 33961781]; H2BC10 (BioGRID) [PMID 34079125]; H2BC4 (BioGRID) [PMID 34079125]; H2BC6 (BioGRID) [PMID 34079125]; H2BC7 (BioGRID) [PMID 34079125]; H2BC8 (BioGRID) [PMID 34079125]; H3-3A (BioGRID) [PMID 36089195]; H3-3B (BioGRID) [PMID 36089195]; H3C1 (BioGRID) [PMID 34079125, 36089195]; H3C10 (BioGRID) [PMID 34079125, 36089195]; H3C11 (BioGRID) [PMID 34079125, 36089195]; H3C12 (BioGRID) [PMID 34079125, 36089195]; H3C2 (BioGRID) [PMID 34079125, 36089195]; H3C3 (BioGRID) [PMID 34079125, 36089195]; H3C4 (BioGRID) [PMID 34079125, 36089195]; H3C6 (BioGRID) [PMID 34079125, 36089195]; H3C7 (BioGRID) [PMID 34079125, 36089195]; H3C8 (BioGRID) [PMID 34079125, 36089195]; HDAC1 (BioGRID) [PMID 34709266]; HSP90B1 (IntAct/BioGRID) [PMID 26496610]; HYPK (BioGRID) [PMID 23272104].
KIF20B interacts with ID2 (IntAct/BioGRID) [PMID 28514442]; IMPACT (IntAct/BioGRID) [PMID 26496610]; KDM1A (BioGRID) [PMID 34709266]; KDM2A (IntAct/BioGRID) [PMID 26496610, 36209140]; KIF23 (BioGRID) [PMID 31586073]; KPNA1 (BioGRID) [PMID 33961781]; KPNA4 (BioGRID) [PMID 35271311]; KPNB1 (BioGRID) [PMID 35271311]; MAX (BIND) [PMID 12808131]; METTL14 (BioGRID) [PMID 36597993]; MKI67 (IntAct/BioGRID) [PMID 26949251]; MLF1 (IntAct/BioGRID) [PMID 28514442]; MTMR10 (BioGRID) [PMID 33961781]; MXD3 (IntAct/BioGRID) [PMID 28514442, 33961781]; MYC (BIND/IntAct/BioGRID) [PMID 12808131, 21150319, 29467282, 36424410]; NANOG (BioGRID) [PMID 26687479]; NCAPH (BioGRID) [PMID 35271311]; NDEL1 (IntAct/BioGRID) [PMID 28514442, 33961781]; NLE1 (BioGRID) [PMID 37689310]; OCIAD2 (IntAct/BioGRID) [PMID 30021884]; PEX14 (BioGRID) [PMID 34079125]; PHF21A (BioGRID) [PMID 34709266]; PIN1 (BioGRID/HPRD) [PMID 11470801]; PLEKHA4 (BioGRID) [PMID 31091453]; POLR1G (BioGRID) [PMID 34079125].
KIF20B interacts with PRNP (BioGRID) [PMID 36543142]; RCOR1 (BioGRID) [PMID 34709266]; RUVBL1 (IntAct) [PMID 17353931]; SAP18 (IntAct/BioGRID) [PMID 30021884]; SEPTIN10 (BioGRID) [PMID 34079125]; SERF2 (BioGRID) [PMID 33961781]; SLC38A2 (IntAct/BioGRID) [PMID 26496610]; STAG1 (IntAct/BioGRID) [PMID 26496610]; TAF1 (BIND) [PMID 12808131]; TBX5 (BioGRID) [PMID 35182466]; TCP10L (IntAct/BioGRID) [PMID 28514442, 33961781]; TERF2IP (BioGRID) [PMID 34079125]; TIPARP (BioGRID) [PMID 35439318]; TRIM67 (BioGRID) [PMID 36215168]; VCPIP1 (IntAct/BioGRID) [PMID 26496610]; VIM (IntAct/BioGRID) [PMID 30021884]; VIRMA (BioGRID) [PMID 29507755]; YJU2 (IntAct/BioGRID) [PMID 26496610]; YWHAB (IntAct) [PMID 17353931]; ZNF627 (BioGRID) [PMID 11470801]; ZRANB1 (BioGRID) [PMID 35944360].